gamma-Glutamylcyclotransferase
Homo sapiens, Harmonizome dataset dbGAP Gene-Trait Associations

disease cluster belonging to disease group metabolic (Genetic Association Database)

Set type: trait
Association: gene-trait associations curated from genetic association studies
Measurement: genetic association by data aggregation from genome-wide association and other genetic association studies

Genes (10):
ZNF804B, ESRRG, LOC400682, GALNT17, SAXO6, PAK3, PTPRK, XRCC2, SV2C, GALC
